# mitotic recombination (GO:0006312)

Organism: Caenorhabditis elegans
Source: WormEnrichr library GO Biological Process AutoRIF
Set type: genes linked to the term through PubMed papers that mention both

Genes (54):
air-2, ajm-1, atl-1, bli-4, brc-1, brc-2, ced-9, cep-1, cku-70, cku-80, coh-3, cosa-1, csb-1, cul-4, dog-1, dpy-5, egl-1, exo-1, exo-3, F46C5.9, fan-1, fcd-2, gen-1, glr-1, gsp-1,
gsp-2, him-10, him-18, him-6, lab-1, lig-4, mei-2, mix-1, mrt-1, mus-81, nth-1, nud-1, pkc-3, prom-1, rad-51, rec-8, scc-3, sep-1, sgo-1, slx-1, smc-4, syp-3, wapl-1, wrn-1, xpa-1,
xpc-1, xpf-1, zen-4, ztf-8
